cristae formation
Candidozyma auris, Gene Ontology annotations

The assembly of cristae, the inwards folds of the inner mitochondrial membrane.

Identifier: GO:0042407
Parent terms: is a inner mitochondrial membrane organization
Aspect: biological process
Evidence codes: IEA electronic annotation

Genes annotated directly (2):
- B9J08_001240: acts upstream of or within, IEA
- B9J08_000567: acts upstream of or within, IEA
